microRNA set: DNA damage response, signal transduction by p53 class mediator resulting in cell cycle arrest (GO:0006977)
Species: Rattus norvegicus
Database: miEAA, GO Annotations indirect mature

microRNAs (5):
- rno-miR-181a-5p
- rno-miR-30a-5p
- rno-miR-30b-5p
- rno-miR-30c-5p
- rno-miR-34a-5p
